Organism: Homo sapiens
Source: Rat Genome Database disease ontology annotations
Evidence codes: EXP inferred from experiment; IAGP association of genotype and phenotype

Genes annotated directly (1):
- AMACR (alpha-methylacyl-CoA racemase): EXP from CTD; IAGP from OMIM

Disease: congenital bile acid synthesis defect 4
A congenital bile acid synthesis defect characterized by intrahepatic cholestasis, malabsorption of fat and fat-soluble vitamins, decreased serum cholesterol, and increased levels of THCA in bile, serum and urine that has material basis in homozygous mutation in the AMACR gene on chromosome 5p13.
Identifier: DOID:0111068
Synonyms: Cbas4; intrahepatic cholestasis with defective conversion of trihydroxycoprostanic acid to cholic acid; Trihydroxycoprostanic acid in bile
Parent terms: is a congenital bile acid synthesis defect; is a intrahepatic cholestasis; is a peroxisomal disease
